# Myocardial Infarction

Organism: Homo sapiens
Source: Harmonizome dataset dbGAP Gene-Trait Associations
Set type: trait
Association: gene-trait associations curated from genetic association studies
Measurement: genetic association by data aggregation from genome-wide association and other genetic association studies

Xref MGI. (Human Disease Ontology, DOID_5844)

Genes (229):
CDKN2B-AS1 CELSR2 PHACTR1 MIA3 SMARCA4 SLC24A5 WDR12 SIRPA TMPRSS4 SULF2 COL26A1 LRP5 RPA3 FBN2 CPNE4 MYEF2 MMS22L ACO1 MINDY4 NAV3 SLC7A15P SCD5 VANGL1 ATXN1 TARBP1
GRIN2A TENM3 GRM8 CNTN6 CMIP C8orf34 CABS1 SYT14 ARL15 EVA1C MCTP1 AKAP13 TIGIT MSRA RSRP1 CA10 TRPM3 DCST1 ADAMTSL1 CDH4 PLEKHM3 ADAMTSL3 TIMP2 MICAL2 FLNB
CEP112 MIR99AHG LOC645177 CHST3 SPAG16 METTL24 ROBO2 PAX5 FAM124B NAV2 CDH8 CISD1 DOCK5 UTS2B NCAM1 SGK1 PCMTD1 MARCHF1 ANKRD6 RSPH1 RASL10B ZMYND11 LNX2 ABCA1 TTLL6
LPCAT1 STOX2 ACOXL NPAS3 PHACTR3 GUCY1A2 DCC TESMIN SMOC2 IFIT1 CUX1 CD163 PHF23 TOP3B MAML2 LUZP1 UNC5C PCAT4 CASQ2 DYM CDH23 PRKCQ CALCR ADAM24P GRIP1
HMCN2 HAPLN1 SOX6 CD276 ADCY8 FHIT ARNT2 PATJ PRDM15 TTC28-AS1 TBC1D9 PLOD1 INSYN2B DOCK2 ANGPTL4 PLCG2 GJB2 SLC13A1 MACROD2 SEMA5A BCAS1 TAFA5 SDK1 XIRP2 NLGN1
ZNF784 CTNND2 DCST2 LHFPL2 GAL SULT1B1 FSTL4 ROR1 CMTR1 CDKAL1 CCDC167 PLEKHD1 ANKS1B IPMK ZNF492 AUH MTUS1 ADAMTS6 NRIP1 HSD17B12 CDH13 LINC02913 IP6K3 MEGF11 TAB2
EXT1 CRADD CRACR2A ABI3BP TMEM132D RNF182 VWA2 HSD17B14 PRR5 PRR5-ARHGAP8 ZNF83 ATP8A1 MTHFS NXPE1 NLRP1 CDH2 PHACTR2 DLG2 EVA1A CREB3L1 KCNMA1 KIF28P PLXNA2 MTURN PDE8A
CFAP77 CNTN5 SLC35F3 PRKCB GPR65 WWOX SULT2B1 ERC2 FREM1 SORBS2 ELMO1 BACE2 WIPI2 CTNNA3 ARHGEF28 IRAG2 TMEM131L PDZRN3 NRAS VWF LDB2 IFT74 TSHZ2 SCCPDH FOXN3
SGCZ ST6GALNAC3 AIG1 MUSK LSM11 ROBO1 CNTN1 GLT1D1 TSHR HTR1E NXPE4 MFN2 NUP35 DIP2C WWP2 CFAP44 ITIH5 DGKB CD200 MBP DEFB125 NALF1 MAD1L1 IL1RAP LINGO2
CACNA2D3 YES1 WNT3 EFL1
